regulation of saliva secretion (GO:0046877)
Homo sapiens, miEAA, GO Annotations indirect mature

microRNAs (43):
- hsa-miR-106b-5p
- hsa-miR-1283
- hsa-miR-1305
- hsa-miR-186-3p
- hsa-miR-1915-5p
- hsa-miR-2115-5p
- hsa-miR-216b-5p
- hsa-miR-335-3p
- hsa-miR-335-5p
- hsa-miR-3671
- hsa-miR-3689d
- hsa-miR-377-5p
- hsa-miR-3977
- hsa-miR-4421
- hsa-miR-455-3p
- hsa-miR-4705
- hsa-miR-4762-5p
- hsa-miR-5008-3p
- hsa-miR-502-5p
- hsa-miR-511-5p
- hsa-miR-516a-3p
- hsa-miR-516b-3p
- hsa-miR-5699-3p
- hsa-miR-607
- hsa-miR-6086
- hsa-miR-6134
- hsa-miR-6499-3p
- hsa-miR-6516-5p
- hsa-miR-665
- hsa-miR-6737-3p
- hsa-miR-6748-3p
- hsa-miR-6807-5p
- hsa-miR-6826-5p
- hsa-miR-6830-3p
- hsa-miR-6840-3p
- hsa-miR-6841-3p
- hsa-miR-6851-5p
- hsa-miR-6880-5p
- hsa-miR-7152-5p
- hsa-miR-7157-3p
- hsa-miR-7162-5p
- hsa-miR-7705
- hsa-miR-7847-3p
